Organism: Mus musculus
Source: TFLink, small-scale evidence

Targets (10):
- Afp (alpha fetoprotein): chromatin immunoprecipitation assay, inferred by curator [GTRD, TRRUST]; PMID 20348100, 29087512, 27924024
- Cbx5 (chromobox 5): chromatin immunoprecipitation assay, inferred by curator [GTRD, TRRUST]; PMID 27924024, 29087512, 21623366
- Gcg (glucagon): inferred by curator [TRRUST]; PMID 11773447, 15828872, 29087512
- Muc2 (mucin 2): inferred by curator [TRRUST]; PMID 19737569, 29087512
- Pdx1 (pancreatic and duodenal homeobox 1): chromatin immunoprecipitation assay, inferred by curator [GTRD, TRRUST]; PMID 19141476, 29087512, 27924024
- Scgb1a1 (secretoglobin, family 1A, member 1): chromatin immunoprecipitation assay, inferred by curator [GTRD, TRRUST]; PMID 27924024, 29087512, 16214823
- Sftpa1 (surfactant associated protein A1): inferred by curator [TRRUST]; PMID 29087512, 16214823
- Sftpb (surfactant associated protein B): inferred by curator [TRRUST]; PMID 29087512, 16214823
- Sftpc (surfactant associated protein C): inferred by curator [TRRUST]; PMID 29087512, 16214823
- Sftpd (surfactant associated protein D): chromatin immunoprecipitation assay, inferred by curator [GTRD, TRRUST]; PMID 27924024, 29087512, 16214823

Transcription factor: Foxa1 (forkhead box A1)
